# disease by infectious agent

Organism: Xenopus tropicalis
Source: Alliance of Genome Resources disease annotations
Further genes annotated only to more specific terms: 889
Evidence codes: IEA electronic annotation

A disease that is the consequence of the presence of pathogenic microbial agents, including pathogenic viruses, pathogenic bacteria, fungi, protozoa, multicellular parasites, and aberrant proteins known as prions.

Associated genes (6):
- serpind1 (serpin peptidase inhibitor, clade D (heparin cofactor), member 1): implicated via orthology, IEA based on SERPIND1 (Hsa)
- mbl2 (mannose binding lectin 2): implicated via orthology, IEA based on MBL2 (Hsa)
- ercc5 (excision repair cross-complementation group 5): implicated via orthology, IEA based on ERCC5 (Hsa)
- irak4 (interleukin 1 receptor associated kinase 4): implicated via orthology, IEA based on IRAK4 (Hsa)
- foxp3 (forkhead box P3): marker via orthology, IEA based on Foxp3 (Rno)
- fgf2 (fibroblast growth factor 2): implicated via orthology, IEA based on FGF2 (Hsa)

Identifier: DOID:0050117
Synonyms: communicable disease; communicable diseases; infection; infections; infectious disease; infectious diseases
Parent terms: is a disease
Child terms with annotated genes: parasitic infectious disease (240); Pelvic Infection (10); Intraabdominal Infections (26); Bacterial Infections and Mycoses (689); viral infectious disease (551)
